# AVJL

Organism: Caenorhabditis elegans
Source: Alliance of Genome Resources curated wild-type expression

Neuron, synapses like AVHL/R

Genes expressed here (46):
- add-1 (Adducin-related protein 1;Class II aldolase/adducin N-terminal domain-containing protein): (Nematoda Life Stage, in situ reporter) PMID:22307086
- inx-8 (Innexin-8): (Nematoda Life Stage, in situ reporter) PMID:19621339
- ceh-44 (Homeobox protein cut-like ceh-44): (L4 larva Ce, expression assay) PMID:32814896
- che-7 (Innexin): (Nematoda Life Stage, in situ reporter) PMID:19621339
- ceh-88 (Homeobox domain-containing protein): (L4 larva Ce, in situ reporter) PMID:32814896
- rig-1 (neuRonal IGCAM): (Nematoda Life Stage, in situ reporter) PMID:19341471
- flp-26 (GGAGEPLAFSPDMLSLRF-amide): (Nematoda Life Stage, in situ reporter) PMID:33378642
- xdh-1 (xanthine dehydrogenase): (Nematoda Life Stage, in situ reporter) PMID:32009302
- ceh-58 (Homeobox domain-containing protein): (L4 larva Ce, expression assay) PMID:32814896
- unc-7 (Innexin;Innexin unc-7): (Nematoda Life Stage, in situ reporter) PMID:19621339
- hlh-34 (Helix-loop-helix 34): (Nematoda Life Stage, in situ reporter) PMID:25594177; (Nematoda Life Stage, in situ reporter) PMID:22768843; 2 more
- tab-1 (Homeobox domain-containing protein): (Nematoda Life Stage, in situ reporter); (Nematoda Life Stage, in situ reporter) PMID:33378642
- srx-3 (7TM GPCR serpentine receptor class x (Srx) domain-containing protein): (Nematoda Life Stage, in situ reporter) PMID:29293491
- exc-7 (RRM domain-containing protein): (newly molted young adult hermaphrodite Ce, expression assay) PMID:32550450
- unc-42 (Homeobox protein unc-42): (Nematoda Life Stage, immunohistochemistry) PMID:10207148; (Nematoda Life Stage, expression assay) PMID:34165428
- dkf-2 (Serine/threonine-protein kinase dkf-2): (Nematoda Life Stage, in situ reporter) PMID:19671928
- glr-4 (GLutamate Receptor family (AMPA)): (Nematoda Life Stage, in situ reporter) PMID:33378642
- lin-11 (Protein lin-11): (L4 larva Ce, expression assay) PMID:32814896; (L4 larva Ce, in situ reporter) PMID:28215941; 2 more
- lin-41 (Protein lin-41): (Nematoda Life Stage, expression assay) PMID:35622497
- ida-1 (Receptor-type tyrosine-protein phosphatase-like ida-1): (Nematoda Life Stage, in situ reporter) PMID:11086294
- zfh-2 (Zinc Finger and Homeobox;Zinc finger homeobox protein 4;Zinc finger protein): (L4 larva Ce, expression assay) PMID:32814896
- unc-9 (Innexin;Innexin unc-9): (Nematoda Life Stage, in situ reporter) PMID:19621339
- C33A12.4 (TFIP11): (Nematoda Life Stage, in situ reporter) PMID:15693946
- ceh-21 (Homeobox protein ceh-21): (L4 larva Ce, in situ reporter) PMID:32814896
- ceh-100 (Homeobox domain-containing protein): (L4 larva Ce, expression assay) PMID:32814896
- ceh-38 (Homeobox protein ceh-38;One cut domain family member): (L4 larva Ce, in situ reporter) PMID:32814896
- ceh-82 (Homeobox domain-containing protein): (L4 larva Ce, in situ reporter) PMID:32814896
- ceh-74 (Homeobox domain-containing protein): (L4 larva Ce, in situ reporter) PMID:32814896
- ceh-10 (Homeobox protein ceh-10): (Nematoda Life Stage, in situ reporter) PMID:7789259
- inx-18 (Innexin): (Nematoda Life Stage, in situ reporter) PMID:19621339
- egl-4 (cGMP-dependent protein kinase;cGMP-dependent protein kinase egl-4): (Nematoda Life Stage, in situ reporter) PMID:12571101
- glr-1 (Glutamate receptor 1): (Nematoda Life Stage, expression assay) PMID:7477294; (Nematoda Life Stage, in situ reporter) PMID:33378642
- ceh-41 (Homeobox domain-containing protein): (L4 larva Ce, in situ reporter) PMID:32814896
- ceh-30 (Homeobox protein ceh-30): (L4 larva Ce, in situ reporter) PMID:32814896
- ceh-39 (Homeobox protein ceh-39): (L4 larva Ce, in situ reporter) PMID:32814896
- ceh-48 (One cut domain family member): (L4 larva Ce, in situ reporter) PMID:32814896
- inx-12 (Innexin-12): (Nematoda Life Stage, in situ reporter) PMID:19621339
- zag-1 (Zinc finger E-box-binding homeobox protein zag-1): (L4 larva Ce, in situ reporter) PMID:32814896
- ser-5 (G-protein coupled receptors family 1 profile domain-containing protein): (Nematoda Life Stage, in situ reporter) PMID:25594177; (Nematoda Life Stage, in situ reporter) PMID:22768843
- flp-12 (FMRF-Like Peptide): (Nematoda Life Stage, in situ reporter) PMID:33378642; (Nematoda Life Stage, in situ reporter) PMID:15236235
- cam-1 (Tyrosine-protein kinase receptor cam-1): (Nematoda Life Stage, in situ reporter) PMID:10556063
- nlg-1 (Carboxylesterase type B domain-containing protein;Neuroligin-1): (Nematoda Life Stage, in situ reporter) PMID:30559302
- mls-2 (Homeobox protein mls-2): (L4 larva Ce, in situ reporter) PMID:32814896
- unc-30 (Homeobox domain-containing protein;Homeobox protein unc-30): (L4 larva Ce, in situ reporter) PMID:32814896
- pdf-1 (Pigment dispersing factor homolog pdf-1): (Nematoda Life Stage, in situ reporter) PMID:33378642
- unc-103 (Cyclic nucleotide-binding domain-containing protein;Potassium voltage-gated channel unc-103): (Nematoda Life Stage, in situ reporter) PMID:12684455

Identifier: WBbt:0003847
Parent terms: is a lateral ganglion left neuron; is a head neuron; is a AVJ; is a embryonic cell
